# cytosolic ribosome hibernation

Organism: Bos taurus
Source: Gene Ontology annotations
Aspect: biological process
Evidence codes: IBA biological aspect of ancestor; IEA electronic annotation; ISS sequence or structural similarity

A cellular process that results in the silencing of ribosomes in quiescent cells. Quiescence takes place when cells encounter unfavorable conditions and cease to grow in bacteria and yeast. It also takes place in some specialized cells in higher eukaryotes, such as eggs. Ribosomes in a hibernation state are kept silent via association with proteins with inhibitory and protective functions.

Genes annotated directly (3):
- A0AAF6DM04: involved in, IEA
- DAP (death associated protein): involved in, IBA
- DAPL1 (death associated protein like 1): involved in, ISS; IBA

Identifier: GO:0141014
Synonyms: ribosome hibernation
Parent terms: is a negative regulation of cytoplasmic translation
